Organism: Rattus norvegicus
Source: Alliance of Genome Resources disease annotations
Evidence codes: IEA electronic annotation

Associated genes (1):
- Apc2 (APC regulator of WNT signaling pathway 2): implicated via orthology, IEA based on APC2 (Hsa)

Disease: complex cortical dysplasia with other brain malformations 10
A complex cortical dysplasia with other brain malformations characterized by severely impaired global development associated with abnormalities on brain imaging, including lissencephaly, cortical dysplasia, subcortical heterotopia, and paucity of white matter that has material basis in homozygous or compound heterozygous mutation in the APC2 gene on chromosome 19p13.
Identifier: DOID:0061143
Synonyms: CDCBM10
Parent terms: is a autosomal recessive disease; is a complex cortical dysplasia with other brain malformations
